GO term: Atg8 activating enzyme activity
Species: Bos taurus
Database: Gene Ontology annotations
Description: Catalysis of the activation of the small ubiquitin-related modifier APG8, through the formation of an ATP-dependent high-energy thiolester bond.
Identifier: GO:0019779
Synonyms: APG7
Parent terms: is a ubiquitin-like modifier activating enzyme activity
Aspect: molecular function
Evidence codes: IBA biological aspect of ancestor

Genes annotated directly (1):
- ATG7 (autophagy related 7): enables, IBA
